# myocardial infarction

Organism: Mus musculus
Source: miEAA, MNDR mature

microRNAs (7):
mmu-miR-103-3p, mmu-miR-107-3p, mmu-miR-210-3p, mmu-miR-29a-3p, mmu-miR-29c-3p, mmu-miR-421-3p, mmu-miR-7a-5p
